# Aplasia/Hypoplasia of the corpus callosum

Organism: Homo sapiens
Source: Human Phenotype Ontology gene annotations
Further genes annotated only to more specific terms: 691

Absence or underdevelopment of the corpus callosum.

Genes with this phenotype in their diseases (103):
- MAP2K1 (mitogen-activated protein kinase kinase 1): cardiofaciocutaneous syndrome 1 (OMIM:115150)
- SLC9A6 (solute carrier family 9 member A6): Christianson syndrome (ORPHA:85278, frequent)
- RAB3GAP1 (RAB3 GTPase activating protein catalytic subunit 1): Micro syndrome (ORPHA:2510, very frequent)
- TCTN1 (tectonic family member 1): Isolated Joubert syndrome (ORPHA:475, occasional); Meckel syndrome (ORPHA:564, occasional)
- NAA10 (N-alpha-acetyltransferase 10, NatA catalytic subunit): Microphthalmia, Lenz type (ORPHA:568, occasional)
- OTUD6B (OTU deubiquitinase 6B): Early-onset seizures-distal limb anomalies-facial dysmorphism-global developmental delay syndrome (ORPHA:505237, frequent)
- ACY1 (aminoacylase 1): Aminoacylase 1 deficiency (ORPHA:137754, occasional)
- ARL3 (ARF like GTPase 3): Isolated Joubert syndrome (ORPHA:475, occasional)
- TMEM237 (transmembrane protein 237): Isolated Joubert syndrome (ORPHA:475, occasional); Joubert syndrome with oculorenal defect (ORPHA:2318, occasional); Meckel syndrome (ORPHA:564, occasional)
- HRAS (HRas proto-oncogene, GTPase): Linear nevus sebaceus syndrome (ORPHA:2612, occasional)
- TMEM218 (transmembrane protein 218): Isolated Joubert syndrome (ORPHA:475, occasional)
- CEP120 (centrosomal protein 120): Isolated Joubert syndrome (ORPHA:475, occasional)
- TOGARAM1 (TOG array regulator of axonemal microtubules 1): Isolated Joubert syndrome (ORPHA:475, occasional)
- BLTP1 (bridge-like lipid transfer protein family member 1): Alkuraya-Kucinskas syndrome (OMIM:617822)
- B3GLCT (beta 3-glucosyltransferase): Peters plus syndrome (ORPHA:709, occasional)
- KIAA0753 (KIAA0753): Isolated Joubert syndrome (ORPHA:475, occasional); Orofaciodigital syndrome type 6 (ORPHA:2754, occasional)
- RPS6KA3 (ribosomal protein S6 kinase A3): Coffin-Lowry syndrome (ORPHA:192, occasional)
- TOPORS (TOP1 binding arginine/serine rich protein, E3 ubiquitin ligase): Orofaciodigital syndrome type 6 (ORPHA:2754, occasional)
- DHCR24 (24-dehydrocholesterol reductase): desmosterolosis (OMIM:602398, 2/2)
- CBY1 (chibby 1, beta catenin antagonist): Isolated Joubert syndrome (ORPHA:475, occasional)
- KIAA0586 (KIAA0586): Isolated Joubert syndrome (ORPHA:475, occasional)
- B9D2 (B9 domain containing 2): Isolated Joubert syndrome (ORPHA:475, occasional); Meckel syndrome (ORPHA:564, occasional)
- GPKOW (G-patch domain and KOW motifs): Lethal intrauterine growth restriction-cortical malformation-congenital contractures syndrome (ORPHA:2570, occasional)
- PIK3CA (phosphatidylinositol-4,5-bisphosphate 3-kinase catalytic subunit alpha): CLOVES syndrome (ORPHA:140944, occasional)
- GLI3 (GLI family zinc finger 3): Acrocallosal syndrome (ORPHA:36, very frequent)
- RPGRIP1 (RPGR interacting protein 1): Meckel syndrome (ORPHA:564, occasional)
- IFT74 (intraflagellar transport 74): Isolated Joubert syndrome (ORPHA:475, occasional)
- BUB3 (BUB3 mitotic checkpoint protein): Mosaic variegated aneuploidy syndrome (ORPHA:1052, occasional)
- ZIC4 (Zic family zinc finger 4): Isolated Dandy-Walker malformation (ORPHA:217, occasional)
- LRP2 (LDL receptor related protein 2): Donnai-Barrow syndrome (OMIM:222448, 11/11); Donnai-Barrow syndrome (ORPHA:2143, very frequent)
- ZIC1 (Zic family zinc finger 1): Isolated Dandy-Walker malformation (ORPHA:217, occasional)
- APC2 (APC regulator of Wnt signaling pathway 2): Sotos syndrome (ORPHA:821, occasional)
- BRAF (B-Raf proto-oncogene, serine/threonine kinase): cardiofaciocutaneous syndrome 1 (OMIM:115150)
- TMEM67 (transmembrane protein 67): Isolated Joubert syndrome (ORPHA:475, occasional); Meckel syndrome (ORPHA:564, occasional); Joubert syndrome with hepatic defect (ORPHA:1454, occasional)
- KATNIP (katanin interacting protein): Isolated Joubert syndrome (ORPHA:475, occasional)
- NFIA (nuclear factor I A): 1p31p32 microdeletion syndrome (ORPHA:401986, very frequent)
- OFD1 (OFD1 centriole and centriolar satellite protein): Isolated Joubert syndrome (ORPHA:475, occasional); Orofaciodigital syndrome type 6 (ORPHA:2754, occasional)
- FBXO22 (F-box protein 22): Tayoun-Maawali syndrome (OMIM:621184, 3/16)
- TMEM231 (transmembrane protein 231): Joubert syndrome with oculorenal defect (ORPHA:2318, occasional); Orofaciodigital syndrome type 6 (ORPHA:2754, occasional); Meckel syndrome (ORPHA:564, occasional)
- TMEM107 (transmembrane protein 107): Meckel syndrome (ORPHA:564, occasional)
- TMEM138 (transmembrane protein 138): Joubert syndrome with oculorenal defect (ORPHA:2318, occasional)
- FGFR1 (fibroblast growth factor receptor 1): Hartsfield syndrome (ORPHA:2117, very frequent)
- INPP5E (inositol polyphosphate-5-phosphatase E): Isolated Joubert syndrome (ORPHA:475, occasional); Joubert syndrome with hepatic defect (ORPHA:1454, occasional)
- TXNDC15 (thioredoxin domain containing 15): Meckel syndrome (ORPHA:564, occasional)
- ALX3 (ALX homeobox 3): Frontorhiny (ORPHA:391474, frequent)
- SUFU (SUFU negative regulator of hedgehog signaling): Isolated Joubert syndrome (ORPHA:475, occasional)
- TCTN3 (tectonic family member 3): Isolated Joubert syndrome (ORPHA:475, occasional); Orofaciodigital syndrome type 6 (ORPHA:2754, occasional); Meckel syndrome (ORPHA:564, occasional)
- PIGA (phosphatidylinositol glycan anchor biosynthesis class A): multiple congenital anomalies-hypotonia-seizures syndrome 2 (OMIM:300868, 1/1)
- VIPAS39 (VPS33B interacting protein, apical-basolateral polarity regulator, spe-39 homolog): Arthrogryposis-renal dysfunction-cholestasis syndrome (ORPHA:2697, frequent)
- MKS1 (MKS transition zone complex subunit 1): Isolated Joubert syndrome (ORPHA:475, occasional); Meckel syndrome (ORPHA:564, occasional)
- LMBR1 (limb development membrane protein 1): Laurin-Sandrow syndrome (ORPHA:2378, occasional)
- POMGNT1 (protein O-linked mannose N-acetylglucosaminyltransferase 1 (beta 1,2-)): muscular dystrophy-dystroglycanopathy (congenital with brain and eye anomalies), type A3 (OMIM:253280)
- FRMD4A (FERM domain containing 4A): severe intellectual disability-corpus callosum agenesis-facial dysmorphism-cerebellar ataxia syndrome (OMIM:616819)
- RNU4ATAC (RNA, U4atac small nuclear): Lowry-Wood syndrome (ORPHA:1824, occasional)
- CPLANE1 (ciliogenesis and planar polarity effector complex subunit 1): Isolated Joubert syndrome (ORPHA:475, occasional); Orofaciodigital syndrome type 6 (ORPHA:2754, occasional)
- FKTN (fukutin): Congenital muscular dystrophy, Fukuyama type (ORPHA:272, occasional)
- MAP2K2 (mitogen-activated protein kinase kinase 2): cardiofaciocutaneous syndrome 1 (OMIM:115150)
- NSD1 (nuclear receptor binding SET domain protein 1): Sotos syndrome (ORPHA:821, occasional)
- RAB23 (RAB23, member RAS oncogene family): RAB23-related Carpenter syndrome (OMIM:201000)
- TMEM216 (transmembrane protein 216): Joubert syndrome with oculorenal defect (ORPHA:2318, occasional); Orofaciodigital syndrome type 6 (ORPHA:2754, occasional); Meckel syndrome (ORPHA:564, occasional)
- RAB18 (RAB18, member RAS oncogene family): Micro syndrome (ORPHA:2510, very frequent)
- CSPP1 (centrosome and spindle pole associated protein 1): Isolated Joubert syndrome (ORPHA:475, occasional); Meckel syndrome (ORPHA:564, occasional)
- TRIP13 (thyroid hormone receptor interactor 13): Mosaic variegated aneuploidy syndrome (ORPHA:1052, occasional)
- LMNB1 (lamin B1): Adult-onset autosomal dominant leukodystrophy (ORPHA:99027, occasional)
- ZNF423 (zinc finger protein 423): Joubert syndrome with oculorenal defect (ORPHA:2318, occasional)
- CEP104 (centrosomal protein 104): Isolated Joubert syndrome (ORPHA:475, occasional)
- TBC1D20 (TBC1 domain family member 20): Micro syndrome (ORPHA:2510, very frequent)
- BMP4 (bone morphogenetic protein 4): microphthalmia with brain and digit anomalies (OMIM:607932)
- PIBF1 (progesterone immunomodulatory binding factor 1): Isolated Joubert syndrome (ORPHA:475, occasional)
- TCF4 (transcription factor 4): Pitt-Hopkins syndrome (ORPHA:2896, frequent)
- BUB1B (BUB1 mitotic checkpoint serine/threonine kinase B): Mosaic variegated aneuploidy syndrome (ORPHA:1052, occasional)
- MED12 (mediator complex subunit 12): Lujan-Fryns syndrome (ORPHA:776, frequent); FG syndrome type 1 (ORPHA:93932, frequent)
- DONSON (DNA replication fork stabilization factor DONSON): microcephaly-micromelia syndrome (OMIM:251230)
- BCOR (BCL6 corepressor): Microphthalmia, Lenz type (ORPHA:568, occasional)
- VPS33B (VPS33B late endosome and lysosome associated): Arthrogryposis-renal dysfunction-cholestasis syndrome (ORPHA:2697, frequent)
- UPF3B (UPF3B regulator of nonsense mediated mRNA decay): Lujan-Fryns syndrome (ORPHA:776, frequent)
- AHI1 (Abelson helper integration site 1): Isolated Joubert syndrome (ORPHA:475, occasional)
- KCTD7 (potassium channel tetramerization domain containing 7): Progressive myoclonic epilepsy type 3 (ORPHA:263516, occasional)
- TCTN2 (tectonic family member 2): Isolated Joubert syndrome (ORPHA:475, occasional); Meckel syndrome (ORPHA:564, occasional)
- PEX1 (peroxisomal biogenesis factor 1): peroxisome biogenesis disorder 1A (Zellweger) (OMIM:214100)
- TMEM70 (transmembrane protein 70): TMEM70-related mitochondrial encephalo-cardio-myopathy (ORPHA:1194, frequent)
- ARMC9 (armadillo repeat containing 9): Isolated Joubert syndrome (ORPHA:475, occasional)
- CEP41 (centrosomal protein 41): Isolated Joubert syndrome (ORPHA:475, occasional)
- HIBCH (3-hydroxyisobutyryl-CoA hydrolase): Neurodegeneration due to 3-hydroxyisobutyryl-CoA hydrolase deficiency (ORPHA:88639, frequent)
- CEP290 (centrosomal protein 290): Joubert syndrome with oculorenal defect (ORPHA:2318, occasional); Meckel syndrome (ORPHA:564, occasional)
- FAM149B1 (family with sequence similarity 149 member B1): Orofaciodigital syndrome type 6 (ORPHA:2754, occasional)
- RPGRIP1L (RPGRIP1 like): Meckel syndrome (ORPHA:564, occasional); Joubert syndrome with hepatic defect (ORPHA:1454, occasional)
- ZBTB18 (zinc finger and BTB domain containing 18): Distal deletion 1q syndrome (ORPHA:36367, very frequent)
- ARL13B (ARF like GTPase 13B): Isolated Joubert syndrome (ORPHA:475, occasional)
- RAI1 (retinoic acid induced 1): Smith-Magenis syndrome (ORPHA:819, frequent)
- RAB3GAP2 (RAB3 GTPase activating non-catalytic protein subunit 2): Micro syndrome (ORPHA:2510, very frequent)
- B9D1 (B9 domain containing 1): Isolated Joubert syndrome (ORPHA:475, occasional); Meckel syndrome (ORPHA:564, occasional)
- CC2D2A (coiled-coil and C2 domain containing 2A): Joubert syndrome with oculorenal defect (ORPHA:2318, occasional); Meckel syndrome (ORPHA:564, occasional); Joubert syndrome with hepatic defect (ORPHA:1454, occasional)
- BUB1 (BUB1 mitotic checkpoint serine/threonine kinase): Mosaic variegated aneuploidy syndrome (ORPHA:1052, occasional)
- HYLS1 (HYLS1 centriolar and ciliogenesis associated): Isolated Joubert syndrome (ORPHA:475, occasional)
- PDE6D (phosphodiesterase 6D): Isolated Joubert syndrome (ORPHA:475, occasional); Orofaciodigital syndrome type 6 (ORPHA:2754, occasional)
- KRAS (KRas proto-oncogene, GTPase): Linear nevus sebaceus syndrome (ORPHA:2612, occasional); cardiofaciocutaneous syndrome 1 (OMIM:115150)
- CEP57 (centrosomal protein 57): Mosaic variegated aneuploidy syndrome (ORPHA:1052, occasional)
- NRAS (NRAS proto-oncogene, GTPase): Linear nevus sebaceus syndrome (ORPHA:2612, occasional)
- ZDHHC9 (zDHHC palmitoyltransferase 9): Lujan-Fryns syndrome (ORPHA:776, frequent)
- CD96 (CD96 molecule): C syndrome (ORPHA:1308, occasional)
- DHCR7 (7-dehydrocholesterol reductase): Smith-Lemli-Opitz syndrome (ORPHA:818, occasional)
- KIF7 (kinesin family member 7): Acrocallosal syndrome (ORPHA:36, very frequent); acrocallosal syndrome (OMIM:200990, obligate); Orofaciodigital syndrome type 6 (ORPHA:2754, occasional)

Identifier: HP:0007370
Synonyms: Absent/hypoplastic corpus callosum; Agenesis/hypoplastic corpus callosum; Complete or partial absence of the corpus callosum; Hypoplasia or absence of the corpus callosum; Hypoplastic or absent corpus callosum
Parent terms: is a Aplasia/Hypoplasia of the cerebrum; is a Thin corpus callosum
Child terms with annotated genes: Agenesis of corpus callosum (380); Hypoplasia of the corpus callosum (487)
